Set: PMC6002427 F3
Species: Homo sapiens
Database: Enrichr library PFOCR Pathways 2023
Study: PMC6002427
Set type: genes read from a pathway figure of a published paper
Resource: https://pfocr.wikipathways.org/

Genes (9):
JAK2, LYN, STAT3, SYK, STAT1, KIT, LAT, SRC, GRB2
